iModulon: AtoC
Species: Escherichia coli K-12
Database: iModulonDB, PRECISE 278
Regulator: AtoC
Function: Acetoacetate degradation
Category: Miscellaneous Metabolism
Method: independent component analysis of RNA-seq profiles; genes with weights of opposite sign move in opposite directions

Genes (6):
- atoD (acetyl-CoA:acetoacetyl-CoA transferase subunit alpha): weight +0.294
- atoA (acetyl-CoA:acetoacetyl-CoA transferase subunit beta): weight +0.282
- atoE (short chain fatty acid transporter): weight +0.192
- dmlA (D-malate/3-isopropylmalate dehydrogenase (decarboxylating)): weight +0.179
- atoB (acetyl-CoA acetyltransferase): weight +0.129
- yoaG (DUF1869 domain-containing protein YoaG): weight +0.108
